# regulation of I-kappaB phosphorylation

Organism: Homo sapiens
Source: Harmonizome dataset GO Biological Process Annotations 2023
Set type: biological process
Association: gene-biological process associations from curated gene annotations
Measurement: association by literature curation

Any process that modulates the frequency, rate or extent of I-kappaB phosphorylation. (Gene Ontology, GO_1903719)

Genes (7):
CX3CR1, CX3CL1, AKT1, SIRPA, PLCG2, TNF, DDRGK1

Link: http://amigo.geneontology.org/amigo/term/GO_1903719
